metal resistance: decreased (zinc sulfate)
Saccharomyces cerevisiae S288C, Saccharomyces Genome Database phenotype annotations

Parent terms: is a metal resistance: decreased

Genes whose perturbation gives this phenotype (47):
- ATR2 (Atr2p): overexpression, systematic mutation set, exacerbates toxicity PMID:27693355
- BIM1 (microtubule-binding protein BIM1): overexpression, systematic mutation set, exacerbates toxicity PMID:27693355
- CCC1 (Ccc1p): overexpression, systematic mutation set, exacerbates toxicity PMID:27693355
- DAT1 (Dat1p): overexpression, systematic mutation set, exacerbates toxicity PMID:27693355
- FAD1 (FMN adenylyltransferase): overexpression, systematic mutation set, exacerbates toxicity PMID:27693355
- INO80 (chromatin-remodeling ATPase INO80): null, classical genetics PMID:39853180
- KAP123 (karyopherin KAP123): overexpression, systematic mutation set, exacerbates toxicity PMID:27693355
- KES1 (oxysterol-binding protein KES1): overexpression, systematic mutation set, exacerbates toxicity PMID:27693355
- MTM1 (Mtm1p): overexpression, classical genetics, increased sensitivity relative to wt cells PMID:33872833
- NMD5 (Nmd5p): overexpression, systematic mutation set, exacerbates toxicity PMID:27693355
- OPT2 (Opt2p): null, classical genetics PMID:19767828
- PCL9 (Pcl9p): overexpression, systematic mutation set, exacerbates toxicity PMID:27693355
- PDR18 (ATP-binding cassette multidrug transporter PDR18): null, classical genetics PMID:21831043
- PEP3 (tethering complex subunit PEP3): null, homozygous diploid, systematic mutation set, effective concentration (EC) 10 with growth inhibition greater than or equal to 80% PMID:18437200
- PEX34 (Pex34p): overexpression, systematic mutation set, exacerbates toxicity PMID:27693355
- PHD1 (Phd1p): overexpression, systematic mutation set, exacerbates toxicity PMID:27693355
- PKR1 (Pkr1p): null, homozygous diploid, systematic mutation set, effective concentration (EC) 10 with growth inhibition greater than or equal to 80% PMID:18437200
- PMR1 (Ca(2+)/Mn(2+)-transporting P-type ATPase PMR1): overexpression, systematic mutation set, exacerbates toxicity PMID:27693355
- POL32 (DNA polymerase delta subunit POL32): overexpression, systematic mutation set, exacerbates toxicity PMID:27693355
- PPZ1 (salt homeostasis regulator): overexpression, systematic mutation set, exacerbates toxicity PMID:27693355
- RCN2 (Rcn2p): overexpression, systematic mutation set, exacerbates toxicity PMID:27693355
- SGN1 (Sgn1p): overexpression, systematic mutation set, exacerbates toxicity PMID:27693355
- SMY2 (Smy2p): overexpression, systematic mutation set, exacerbates toxicity PMID:27693355
- SSD1 (mRNA-binding translational repressor SSD1): overexpression, systematic mutation set, exacerbates toxicity PMID:27693355
- TDA11 (Tda11p): overexpression, systematic mutation set, exacerbates toxicity PMID:27693355
- UPC2 (Upc2p): overexpression, systematic mutation set, exacerbates toxicity PMID:27693355
- VMA10 (H(+)-transporting V1 sector ATPase subunit G): null, homozygous diploid, systematic mutation set, effective concentration (EC) 10 with growth inhibition greater than or equal to 80% PMID:18437200
- VMA13 (H(+)-transporting V1 sector ATPase subunit H): null, homozygous diploid, systematic mutation set, effective concentration (EC) 10 with growth inhibition greater than or equal to 80% PMID:18437200
- VMA16 (H(+)-transporting V0 sector ATPase subunit c''): null, homozygous diploid, systematic mutation set, effective concentration (EC) 10 with growth inhibition greater than or equal to 80% PMID:18437200
- VMA2 (H(+)-transporting V1 sector ATPase subunit B): null, homozygous diploid, systematic mutation set, effective concentration (EC) 10 with growth inhibition greater than or equal to 80% PMID:18437200
- VMA21 (Vma21p): null, homozygous diploid, systematic mutation set, effective concentration (EC) 10 with growth inhibition greater than or equal to 80% PMID:18437200
- VMA22 (Vma22p): null, homozygous diploid, systematic mutation set, effective concentration (EC) 10 with growth inhibition greater than or equal to 80% PMID:18437200
- VMA3 (H(+)-transporting V0 sector ATPase subunit c): null, homozygous diploid, systematic mutation set, effective concentration (EC) 10 with growth inhibition greater than or equal to 80% PMID:18437200
- VMA4 (H(+)-transporting V1 sector ATPase subunit E): null, homozygous diploid, systematic mutation set, effective concentration (EC) 10 with growth inhibition greater than or equal to 80% PMID:18437200
- VMA5 (H(+)-transporting V1 sector ATPase subunit C): null, homozygous diploid, systematic mutation set, effective concentration (EC) 10 with growth inhibition greater than or equal to 80% PMID:18437200
- VMA6 (H(+)-transporting V0 sector ATPase subunit d): null, homozygous diploid, systematic mutation set, effective concentration (EC) 10 with growth inhibition greater than or equal to 80% PMID:18437200
- VMA7 (H(+)-transporting V1 sector ATPase subunit F): null, homozygous diploid, systematic mutation set, effective concentration (EC) 10 with growth inhibition greater than or equal to 80% PMID:18437200
- VMA8 (H(+)-transporting V1 sector ATPase subunit D): null, homozygous diploid, systematic mutation set, effective concentration (EC) 10 with growth inhibition greater than or equal to 80% PMID:18437200
- VMA9 (H(+)-transporting V0 sector ATPase subunit e): null, homozygous diploid, systematic mutation set, effective concentration (EC) 10 with growth inhibition greater than or equal to 80% PMID:18437200
- VPH2 (Vph2p): null, homozygous diploid, systematic mutation set, effective concentration (EC) 10 with growth inhibition greater than or equal to 80% PMID:18437200
- VPS33 (tethering complex ATP-binding subunit VPS33): null, homozygous diploid, systematic mutation set, effective concentration (EC) 10 with growth inhibition greater than or equal to 80% PMID:18437200
- VPS34 (phosphatidylinositol 3-kinase VPS34): null, homozygous diploid, systematic mutation set, effective concentration (EC) 10 with growth inhibition greater than or equal to 80% PMID:18437200
- WHI5 (transcriptional repressor WHI5): overexpression, systematic mutation set, exacerbates toxicity PMID:27693355
- YDR222W (uncharacterized protein): overexpression, systematic mutation set, exacerbates toxicity PMID:27693355
- YNL296W: null, homozygous diploid, systematic mutation set, effective concentration (EC) 10 with growth inhibition greater than or equal to 80% PMID:18437200
- YOR331C: null, homozygous diploid, systematic mutation set, effective concentration (EC) 10 with growth inhibition greater than or equal to 80% PMID:18437200
- ZRC1 (Zn(2+) transporter ZRC1): null, classical genetics, zinc sensitive relative to wt PMID:33872833
